Organism: Rattus norvegicus
Source: Rat Genome Database, Mammalian Phenotype annotations

Genes whose perturbation gives this phenotype (1):
- Gja8 (gap junction protein, alpha 8): PMID:27871290

Phenotype: increased interleukin-12 secretion
increase in the production or release of a heterodimeric cytokine that plays a role in innate and adaptive immune responses; it is produced by dendritic cells, macrophages and a variety of other immune cells and plays a role in the stimulation of interferon-gamma production by T-cells and natural killer cells
Identifier: MP:0008663
Synonyms: increased cytotoxic lymphocyte maturation factor secretion; increased IL-12 p70 secretion; increased IL-12 secretion; increased IL12 secretion; increased interleukin-12 p70 secretion; increased natural killer cell stimulatory factor secretion
Parent terms: is a abnormal interleukin-12 secretion
